Organism: Homo sapiens
Source: Probes & Drugs

Targets (20):
- CYP1A2 (cytochrome P450 family 1 subfamily A member 2): biochemical pActivity 5.1
- KMT2A (lysine methyltransferase 2A): biochemical pActivity 4.8
- CYP2C19 (cytochrome P450 family 2 subfamily C member 19): biochemical pActivity 4.6
- NPSR1 (neuropeptide S receptor 1): biochemical pActivity 6.0
- CYP2C9 (cytochrome P450 family 2 subfamily C member 9): biochemical pActivity 4.9
- PMP22 (peripheral myelin protein 22): biochemical pActivity 4.17
- TACR2 (tachykinin receptor 2): cellular pActivity 6.56
- CYP3A4 (cytochrome P450 family 3 subfamily A member 4): biochemical pActivity 5.1
- LEF: biochemical pActivity 6.6
- MEN1 (menin 1): biochemical pActivity 4.45
- BLM (BLM RecQ like helicase): biochemical pActivity 4.6
- NFKB1 (nuclear factor kappa B subunit 1): biochemical pActivity 4.9
- TACR3 (tachykinin receptor 3): antagonist; biochemical pActivity 7.7; cellular pActivity 8.28
- NLRP3 (NLR family pyrin domain containing 3): cellular pActivity 5.9
- CHRM1 (cholinergic receptor muscarinic 1): biochemical pActivity 5.3
- FFAR4 (free fatty acid receptor 4): cellular pActivity 5.47
- RORC (RAR related orphan receptor C): biochemical pActivity 5.8
- ALDH1A1 (aldehyde dehydrogenase 1 family member A1): biochemical pActivity 5.05
- TSHR (thyroid stimulating hormone receptor): biochemical pActivity 4.7
- HIF1A (hypoxia inducible factor 1 subunit alpha): biochemical pActivity 4.7

Compound: SB 222200
